PMC2537575__F5
Homo sapiens, Harmonizome dataset PFOCR Pathway Figure Associations 2023

NFKB canonical signaling pathway from IPA (Pathway Figure Optical Character Recognition, )

Study: PMC2537575
Link: https://pfocr.wikipathways.org/figures/PMC2537575__F5.html
Set type: pathway

Genes (11):
TRAF2, TIRAP, TGFA, RELA, LTA, NGF, RELB, EGF, PLCG2, ZAP70, LCK
